Peritoneal Diseases
Rattus norvegicus, Rat Genome Database disease ontology annotations

Pathological processes involving the PERITONEUM.

Identifier: DOID:9006175
Synonyms: disease of peritoneum; Peritoneal Disease
Parent terms: is a gastrointestinal system disease
Child terms with annotated genes: mesenteric vascular occlusion (4); peritonitis (40); Peritoneal Neoplasms (19); Peritoneal Fibrosis (18); Mesenteric Ischemia (4); Pneumoperitoneum (2); Hemoperitoneum (1)
Evidence codes: IMP mutant phenotype; ISO sequence orthology

Genes annotated directly (2):
- Mir17 (microRNA 17): ISO PMID:30598338
- Notch1 (notch receptor 1): IMP PMID:20056840

Further genes annotated to more specific terms (81):
- A2m (alpha-2-macroglobulin)
- Ace (angiotensin I converting enzyme)
- Ada (adenosine deaminase)
- Ager (advanced glycosylation end product-specific receptor)
- Aldob (aldolase, fructose-bisphosphate B)
- Alox15 (arachidonate 15-lipoxygenase)
- Bap1 (BRCA1 associated deubiquitinase 1)
- Becn1 (beclin 1)
- C5 (complement C5)
- Calb2 (calbindin 2)
- Ccl2 (C-C motif chemokine ligand 2)
- Ccn2 (cellular communication network factor 2)
- Cd40 (CD40 molecule)
- Cd40lg (CD40 ligand)
- Cebpb (CCAAT/enhancer binding protein beta)
- Clec4m (C-type lectin domain family 4 member M)
- Col3a1 (collagen type III alpha 1 chain)
- Csf3 (colony stimulating factor 3)
- Ctnnb1 (catenin beta 1)
- Dnmt1 (DNA methyltransferase 1)
- Edn1 (endothelin 1)
- Ern1 (endoplasmic reticulum to nucleus signaling 1)
- Esr1 (estrogen receptor 1)
- Esr2 (estrogen receptor 2)
- F10 (coagulation factor X)
- F2 (coagulation factor II, thrombin)
- F3 (coagulation factor III, tissue factor)
- F5 (coagulation factor V)
- Fgf10 (fibroblast growth factor 10)
- Foxp1 (forkhead box P1)
- Gp1ba (glycoprotein Ib platelet subunit alpha)
- Gp1bb (glycoprotein Ib platelet subunit beta)
- Gsk3b (glycogen synthase kinase 3 beta)
- Gstp1 (glutathione S-transferase pi 1)
- Gusb (glucuronidase, beta)
- Icam1 (intercellular adhesion molecule 1)
- Ifng (interferon gamma)
- Igf2bp3 (insulin-like growth factor 2 mRNA binding protein 3)
- Il27 (interleukin 27)
- Il6 (interleukin 6)
- Itgam (integrin subunit alpha M)
- Itgb2 (integrin subunit beta 2)
- Jak2 (Janus kinase 2)
- Kl (Klotho)
- Lats1 (large tumor suppressor kinase 1)
- Lats2 (large tumor suppressor kinase 2)
- Mcam (melanoma cell adhesion molecule)
- Mecom (MDS1 and EVI1 complex locus)
- Mir155 (microRNA 155)
- Mir21 (microRNA 21)
- Mlana (melan-A)
- Mlh1 (mutL homolog 1)
- Muc1 (mucin 1, cell surface associated)
- Nppa (natriuretic peptide A)
- Pdpn (podoplanin)
- Pecam1 (platelet and endothelial cell adhesion molecule 1)
- Pf4 (platelet factor 4)
- Pik3r1 (phosphoinositide-3-kinase regulatory subunit 1)
- Plat (plasminogen activator, tissue type)
- Plau (plasminogen activator, urokinase)
- Plaur (plasminogen activator, urokinase receptor)
- Prg2 (proteoglycan 2, pro eosinophil major basic protein)
- Pten (phosphatase and tensin homolog)
- Ptgis (prostaglandin I2 synthase)
- Serpinc1 (serpin family C member 1)
- Serpind1 (serpin family D member 1)
- Serpine1 (serpin family E member 1)
- Serpinf1 (serpin family F member 1)
- Serpinh1 (serpin family H member 1)
- Slc2a1 (solute carrier family 2 member 1)
- Tgfb1 (transforming growth factor, beta 1)
- Tlr2 (toll-like receptor 2)
- Tmem67 (transmembrane protein 67)
- Tnf (tumor necrosis factor)
- Tnfaip6 (TNF alpha induced protein 6)
- Traf7 (TNF receptor associated factor 7)
- Trem1 (triggering receptor expressed on myeloid cells 1)
- Vim (vimentin)
- Wt1 (WT1 transcription factor)
- Xbp1 (X-box binding protein 1)
- Xdh (xanthine dehydrogenase)
